Disease: Whipple disease
Species: Xenopus tropicalis
Database: Alliance of Genome Resources disease annotations
Description: A chronic systemic infection by a gram-positive bacterium, Tropheryma whippelii, mainly affecting the SMALL INTESTINE but also the JOINTS; CARDIOVASCULAR SYSTEM; and the CENTRAL NERVOUS SYSTEM. The disease is characterized by fat deposits in the INTESTINAL MUCOSA and LYMPH NODES, malabsorption, DIARRHEA with fatty stools, MALNUTRITION, and ARTHRITIS.
Identifier: DOID:8476
Synonyms: intestinal lipodystrophy; Intestinal Lipophagic Granulomatosis; secondary non-tropical sprue; Whipple's disease
Parent terms: is a intestinal disease; is a actinomycosis; is a Malabsorption Syndromes
Evidence codes: IEA electronic annotation

Associated genes (1):
- dmbt1l (deleted in malignant brain tumors 1 protein like): marker via orthology, IEA based on CD163 (Hsa)
